Compound: PD161814
Species: Homo sapiens
Database: Probes & Drugs

Targets (14):
- ADRA1A (adrenoceptor alpha 1A): biochemical pActivity 6.5
- ADRA1B (adrenoceptor alpha 1B): biochemical pActivity 6.1
- ADRA2A (adrenoceptor alpha 2A): biochemical pActivity 6.39
- ADRA2B (adrenoceptor alpha 2B): biochemical pActivity 6.43
- CHRM5 (cholinergic receptor muscarinic 5): biochemical pActivity 6.02
- DRD2 (dopamine receptor D2): biochemical pActivity 6.38; cellular pActivity 6.38
- DRD3 (dopamine receptor D3): biochemical pActivity 6.17; cellular pActivity 6.17
- DRD4 (dopamine receptor D4): cellular pActivity 8.37
- HTR1A (5-hydroxytryptamine receptor 1A): biochemical pActivity 6.1
- HTR2A (5-hydroxytryptamine receptor 2A): biochemical pActivity 5.68
- HTR2B (5-hydroxytryptamine receptor 2B): biochemical pActivity 5.68
- HTR2C (5-hydroxytryptamine receptor 2C): biochemical pActivity 5.68
- SIGMAR1 (sigma receptor chaperone 1): biochemical pActivity 6.63
- TMEM97 (transmembrane protein 97): biochemical pActivity 6.64
